MultipleMyeloma_Gutierrez10_178genes
Homo sapiens, GeneSigDB

Supplementary table 4: List of miRNA target genes which were significantly deregulated in the MM with monosomy 13 and whose expression level was inversely correlated with the miRNA expression.  *SAM analysis: Positive d-value indicates up-regulation in MM with monosomy 13. q-value is the expected percentage of genes identified by chance. ?Inverse Pearson correlation between the miRNA and the target gene expressions.

Tissue: Multiple Myeloma
Study organism: Human
Platform: Affy HuGene 1_0 st v1
Source paper: PMID 20054351, TableS41

Genes (104):
LDLR, KLHL18, PLK3, HECA, ARID3B, MKNK2, BACH2, GAB2, PIGA, RBFOX2, GADD45A, PRR15, STIM1, SLC41A1, PHF1, DUSP10, TMEM183A, EMC7, RAPH1, RASSF5, HMGN3, LRIG3, TWF1, WEE1, CCDC6,
CPEB2, YWHAH, IER3IP1, MAD2L1BP, PIGW, ARID5B, KLF11, RAP2C, FURIN, PLAGL2, ZER1, CORO1C, PANX1, SMAD7, CD47, UBE2B, RNF19B, CFL2, PIM1, LDLRAD4, ZNF281, EIF4A1, ZBTB43, ADAM9, TRAK1,
PPTC7, ARFIP2, ARHGDIA, GNAL, AC027125.1, BTBD3, UBE2E3, MLLT3, CDKN1A, KRAS, ORMDL2, SEC61B, YOD1, PHTF2, BZW2, HNRNPC, ISCA1, PIK3IP1, KDSR, PELI1, MAPK6, GABARAPL1, CDC42, VPS37B, CDC42SE1,
CAMSAP2, FEM1C, RNF7, SNRPF, PRKCA, FAM53C, SAMD4B, PI4KB, UXS1, FBXO33, YES1, IGF1, RAB36, SINHCAF, USP31, MEF2D, VOPP1, SNRPD1, TMSB10, UBQLN2, CCND2, JADE2, SOCS2, SLCO3A1, SLC16A1,
SGK1, ANKRD28, TAGLN2, CHMP4B
